Free fatty acids regulate insulin secretion
Homo sapiens, Harmonizome dataset Reactome Pathways 2014

Link: http://www.reactome.org/PathwayBrowser/#/R-HSA-400451
Set type: pathway

Genes (8):
GNA15, GNAQ, PLCB2, PLCB1, FFAR1, GNA11, GNA14, PLCB3
